# NCI-H1299

Organism: Homo sapiens
Source: Enrichr library DepMap WG CRISPR Screens Sanger CellLines 2019
Set type: genes whose CRISPR knockout reduces the fitness of a cancer cell line
Resource: https://depmap.org/

Genes (310):
ACSL3, ACTN4, ACTR1A, ACTR3, ADAR, AGAP6, AIRIM, ALG13, ANGPTL5, ANKMY2, ANP32B, AP1G1, ARFRP1, ARPC2, ARPC3, ATAD1, ATF4, ATL2, ATP5F1C, ATP5PB, ATP5PD, ATP5PO, BARD1, BNIP3, BTAF1,
BZW1, C19orf53, C2orf76, C6orf89, CARM1, CASP3, CCAR1, CCDC12, CCDC172, CCDC90B, CCNB1, CCNYL1, CCR4, CD3D, CD9, CDADC1, CDCA5, CDH2, CDIPT, CDK2, CDS2, CELSR2, CEP55, CFAP47, CHST8,
CIMAP3, CIMIP1, CMC2, CNGA1, COX19, COX20, CPSF4, CRLS1, CSTF1, CYP39A1, DAZL, DDX11, DDX3X, DEFB129, DHX33, DNAJB6, DNAJC11, DNAJC19, DNAJC9, DNM1L, DNMT1, DRD5, DROSHA, EEF1G, EIF4E2,
EIF4G1, ELP2, ELP6, EMC3, EMC7, ETFRF1, EXOC1, EXOC4, EXOC5, EXOC8, FAM133A, FAM133B, FAM161A, FAM220A, FAM91A1, FBXO42, FCER1A, FECH, FLII, FTSJ3, FXN, GABPB1, GEMIN2, GFER, GLMN,
GMNN, GOLT1B, GPHRA, GPHRB, GTF2H4, GTF3C3, GTF3C4, GTF3C5, GYPE, H2AC12, H2AC20, HAPLN2, HIKESHI, HNRNPM, HSP90B1, HSPD1, HYOU1, ICE2, IDH3A, IDI1, IFNA5, IFNL3, IPCEF1, IPO7, IQCB1,
IRAK4, IST1, ITGAV, ITGB5, KCTD10, KDM8, KIF14, KIF15, KIFBP, KLF16, KRTAP4-7, LCE1C, LCE3D, LGALS7B, LLPH, LMNA, LRRC28, LRRC39, LTF, MAD2L1BP, MAGED4B, MBTPS1, MBTPS2, MCMBP, ME1,
MEAF6, MED8, METAP1, METAP2, MIX23, MMGT1, MMS19, MOB4, MPHOSPH6, MRPL10, MRPL45, MRPS18C, MRPS5, MTERF2, MVD, NAA35, NACA, NAE1, NBAS, NDOR1, NDUFAB1, NHLRC2, NHLRC3, NME1-NME2, NOP53,
NOP9, NRDC, NT5C3A, NUMA1, NUP35, NUP58, NXF2, OIP5, OLA1, ORC3, ORC5, OSBPL8, PAICS, PDCL2, PDS5A, PEX13, PFDN1, PFDN4, PFN1, PGK1, PGS1, PHGR1, PIGY, PIWIL3, PLEKHA8,
PMVK, POLR1D, POLR1E, POTEF, PPAT, PPP1CA, PPP1R14B, PPP2CA, PPP2R2A, PPP3CB, PPP6R3, PRAME, PRDM10, PRKRA, PSG2, PSMC5, PSMG2, PTBP1, PTDSS1, PTPA, RAB28, RAB6C, RAD51AP1, RAP1B, RBMS1,
RCOR1, RGPD2, RGS13, RLIM, RNASEK, RNF103-CHMP3, RNF8, RPRD1B, RSPH9, RTCB, RTEL1, SACS, SART1, SASS6, SCAF1, SCAP, SHQ1, SLC25A40, SLC35D1, SLITRK2, SMARCA2, SNAPIN, SNRPC, SNX13, SOD2,
SPANXN4, SREBF1, SRP14, SRP72, SRPRB, SUB1, SUCLA2, SUGT1, TACC3, TADA2A, TBC1D10B, TBCE, TCEAL7, TCEAL9, TELO2, TFAM, THG1L, TIMM22, TIMM23, TIMM29, TIPRL, TMEM184C, TMX2, TOR1AIP2, TRA2B,
TSEN2, TSLIG3B, TTF2, TUBG2, TYMS, UBA3, UBE2D2, UCHL5, UGP2, UGT1A5, UROD, USP1, USP36, USP7, UTP23, VBP1, VRK1, WAC, WBP1, WDR48, WDR55, WDR7, WDR74, XRCC4, YWHAE,
ZC3H13, ZCRB1, ZMAT2, ZMAT5, ZNF148, ZNF221, ZNF285, ZNF431, ZNF593, ZNF730
